Organism: Homo sapiens
Source: Probes & Drugs

Targets (33):
- ABL1 (ABL proto-oncogene 1, non-receptor tyrosine kinase): biochemical pActivity 7.27
- CCNA2 (cyclin A2): biochemical pActivity 7.03
- CCNB1 (cyclin B1): cellular pActivity 6.22
- CCND1 (cyclin D1): biochemical pActivity 8.41; cellular pActivity 7.75
- CCNE1 (cyclin E1): cellular pActivity 6.42
- CCNH (cyclin H): cellular pActivity 5.22
- CCNT1 (cyclin T1): cellular pActivity 6.93
- CDK1 (cyclin dependent kinase 1): cellular pActivity 6.22
- CDK2 (cyclin dependent kinase 2): biochemical pActivity 7.03
- CDK4 (cyclin dependent kinase 4): biochemical pActivity 8.41; cellular pActivity 7.75
- CDK5 (cyclin dependent kinase 5): cellular pActivity 6.57
- CDK5R1 (cyclin dependent kinase 5 regulatory subunit 1): cellular pActivity 6.57
- CDK6 (cyclin dependent kinase 6): biochemical pActivity 8.01
- CDK7 (cyclin dependent kinase 7): cellular pActivity 5.22
- CDK9 (cyclin dependent kinase 9): cellular pActivity 6.93
- CSF1R (colony stimulating factor 1 receptor): biochemical pActivity 8.0
- FGFR1 (fibroblast growth factor receptor 1): biochemical pActivity 7.58
- FLT3 (fms related receptor tyrosine kinase 3): biochemical pActivity 7.91
- FYN (FYN proto-oncogene, Src family tyrosine kinase): biochemical pActivity 7.96
- MARK1 (microtubule affinity regulating kinase 1): biochemical pActivity 5.2
- MARK2 (microtubule affinity regulating kinase 2): biochemical pActivity 4.8
- MARK3 (microtubule affinity regulating kinase 3): biochemical pActivity 5.8
- MARK4 (microtubule affinity regulating kinase 4): biochemical pActivity 5.0
- MNAT1 (MNAT1 component of CDK activating kinase): cellular pActivity 5.22
- NUAK1 (NUAK family kinase 1): inhibitor; biochemical pActivity 8.31; cellular pActivity 6.0
- NUAK2 (NUAK family kinase 2): biochemical pActivity 8.3
- PDGFRA (platelet derived growth factor receptor alpha): biochemical pActivity 7.13
- PDGFRB (platelet derived growth factor receptor beta): biochemical pActivity 7.58
- PIK3CD (phosphatidylinositol-4,5-bisphosphate 3-kinase catalytic subunit delta): biochemical pActivity 6.84
- PRKAA1 (protein kinase AMP-activated catalytic subunit alpha 1): biochemical pActivity 5.9
- PRKAB2 (protein kinase AMP-activated non-catalytic subunit beta 2): biochemical pActivity 5.9
- PRKAG1 (protein kinase AMP-activated non-catalytic subunit gamma 1): biochemical pActivity 5.9
- RET (ret proto-oncogene): biochemical pActivity 8.04

Compound: narazaciclib
